# POU3F2 human

Organism: Homo sapiens
Source: Enrichr library TRRUST Transcription Factors 2019
Set type: curated targets of a transcription factor
Resource: https://www.grnpedia.org/trrust/

Genes (9):
- FABP7 (fatty acid binding protein 7)
- NKX2-1 (NK2 homeobox 1)
- PAX3 (paired box 3)
- GNRH1 (gonadotropin releasing hormone 1)
- FOXP2 (forkhead box P2)
- PDE5A (phosphodiesterase 5A)
- DDC (dopa decarboxylase)
- MITF (melanocyte inducing transcription factor)
- CDH13 (cadherin 13)
